Organism: Bos taurus
Source: Gene Ontology annotations
Aspect: biological process
Evidence codes: IEA electronic annotation; ISS sequence or structural similarity

Genes annotated directly (2):
- ACE (angiotensin I converting enzyme): involved in, ISS; IEA
- MME (membrane metalloendopeptidase): involved in, IEA

GO term: substance P catabolic process
The chemical reactions and pathways resulting in the breakdown of the neuropeptide substance P.
Identifier: GO:0010814
Parent terms: is a neuropeptide catabolic process
